Mammalia
Rattus norvegicus, miEAA, MirGeneDB node locus precursor

microRNAs (2):
- rno-mir-186
- rno-mir-873
